Organism: Homo sapiens
Source: Enrichr library Rummagene signatures
Set type: gene sets mined from supplementary tables of open-access papers
Resource: https://rummagene.com/

Labelled down (44):
- ABCA1 (ATP binding cassette subfamily A member 1)
- ACTB (actin beta)
- ACTG1 (actin gamma 1)
- ACTR2 (actin related protein 2)
- ADAR (adenosine deaminase RNA specific)
- AHNAK (AHNAK nucleoprotein)
- ARPC2 (actin related protein 2/3 complex subunit 2)
- ARRDC3 (arrestin domain containing 3)
- CAP1 (cyclase associated actin cytoskeleton regulatory protein 1)
- CCL2 (C-C motif chemokine ligand 2)
- CSF1R (colony stimulating factor 1 receptor)
- CYRIB (CYFIP related Rac1 interactor B)
- DUSP6 (dual specificity phosphatase 6)
- HIF1A (hypoxia inducible factor 1 subunit alpha)
- HLA-DRB1 (major histocompatibility complex, class II, DR beta 1)
- HLA-DRB3 (major histocompatibility complex, class II, DR beta 3)
- HLA-DRB4 (major histocompatibility complex, class II, DR beta 4)
- HLA-DRB5 (major histocompatibility complex, class II, DR beta 5)
- IL1B (interleukin 1 beta)
- KCNN4 (potassium calcium-activated channel subfamily N member 4)
- LACC1 (laccase domain multifunctional purine nucleosidase 1)
- LCP1 (lymphocyte cytosolic protein 1)
- MAFB (MAF bZIP transcription factor B)
- MERTK (MER proto-oncogene, tyrosine kinase)
- MT-ATP6 (mitochondrially encoded ATP synthase 6)
- MT-ATP8 (mitochondrially encoded ATP synthase 8)
- MT-CO1 (mitochondrially encoded cytochrome c oxidase I)
- MT-CO3 (mitochondrially encoded cytochrome c oxidase III)
- MT-ND1 (mitochondrially encoded NADH dehydrogenase 1)
- MT-ND2 (mitochondrially encoded NADH dehydrogenase 2)
- MT-ND4 (mitochondrially encoded NADH dehydrogenase 4)
- MT-ND4L (mitochondrially encoded NADH 4L dehydrogenase)
- MT-ND6 (mitochondrially encoded NADH dehydrogenase 6)
- MYO5A (myosin VA)
- PFN1 (profilin 1)
- RBM3 (RNA binding motif protein 3)
- RHOA (ras homolog family member A)
- RPS20 (ribosomal protein S20)
- SERPINB1 (serpin family B member 1)
- SH3BGRL3 (SH3 domain binding glutamate rich protein like 3)
- SPI1 (Spi-1 proto-oncogene)
- SRGN (serglycin)
- TGM2 (transglutaminase 2)
- TLR2 (toll like receptor 2)

Set: PMC10103953-media-10.xlsx-macrophages Down-Gene
Study: PMC10103953
